GO Biological Process Annotations
Organism: Homo sapiens
Source: Harmonizome
curated annotations of genes with biological processes

CCL2, CCR2 (regulation of immune complex clearance by monocytes and macrophages; Any process that modulates the rate, frequency, or extent of the process of immune complex clearance by monocytes or macrophages. (Gene Ontology, GO_0090264))
PRPF19 (generation of catalytic spliceosome for first transesterification step; Formation of a catalytic spliceosome complex ready to perform the first splicing reaction. This occurs by an ATP-dependent conformational change of the pre-catalytic spliceosome. (Gene Ontology, GO_0000349))
SIRT1 (negative regulation of cellular response to testosterone stimulus; Any process that stops, prevents or reduces the frequency, rate or extent of cellular response to testosterone stimulus. (Gene Ontology, GO_2000655))
APOA1, IL1B (regulation of cell adhesion molecule production; Any process that modulates the rate, frequency or extent of cell adhesion molecule production. Cell adhesion molecule production is the appearance of a cell adhesion molecule as a result of its biosynthesis or a decrease in its catabolism. (Gene Ontology, GO_0060353))
BRCA1, DMRTC2, H1-5, JARID2, MYB, SIRT1 (positive regulation of histone h3-k9 methylation; Any process that activates or increases the frequency, rate or extent of the covalent addition of a methyl group to the lysine at position 9 of histone H3. (Gene Ontology, GO_0051574))
CRX (positive regulation of photoreceptor cell differentiation; Any process that activates or increases the frequency, rate or extent of photoreceptor cell differentiation. An example of this process is found in Drosophila melanogaster. (Gene Ontology, GO_0046534))
DERL1, DYNLT1, IFIT1, TAP1, TAP2 (intracellular protein transport in other organism involved in symbiotic interaction; The directed movement of an organism's proteins within a cell of a second organism, where the two organisms are in a symbiotic interaction. (Gene Ontology, GO_0051708))
FFAR2, FFAR3 (positive regulation of acute inflammatory response to non-antigenic stimulus; Any process that activates or increases the frequency, rate, or extent of an acute inflammatory response to a non-antigenic stimulus. (Gene Ontology, GO_0002879))
AVPR1A, AVPR1B, AVPR2, DRD5, OXTR (regulation of systemic arterial blood pressure by vasopressin; The regulation of blood pressure mediated by the signaling molecule vasopressin. Vasopressin is produced in the hypothalamus, and affects vasoconstriction, and renal water transport. (Gene Ontology, GO_0001992))
BMP4, BMP7, SULF1, WNT5A (negative regulation of prostatic bud formation; Any process that decreases the rate, frequency, or extent of prostatic bud formation, the morphogenetic process in which a region of the fetal urogenital sinus epithelium is specified to become the prostate, resulting in prostate bud outgrowth. (Gene Ontology, GO_0060686))
BCL6, FOXP3, IL33, NDFIP1, THOC1 (negative regulation of immunoglobulin production; Any process that stops, prevents, or reduces the frequency, rate, or extent of immunoglobulin production. (Gene Ontology, GO_0002638))
TLR4 (positive regulation of nucleotide-binding oligomerization domain containing 1 signaling pathway; Any process that activates or increases the frequency, rate, or extent of the nucleotide-binding oligomerization domain containing 1 (NOD1) pathway. (Gene Ontology, GO_0070430))
CD300LG, FCGRT, PIGR, RAB17 (immunoglobulin transcytosis in epithelial cells; The process of transporting immunoglobulin, via transcytosis, from one side of an epithelial cell to the other. (Gene Ontology, GO_0002414))
CHORDC1 (regulation of rho-dependent protein serine/threonine kinase activity; Any process that modulates the frequency, rate or extent of Rho-dependent protein serine/threonine kinase activity. (Gene Ontology, GO_2000298))
CRACR2A, PLCG2, STIM1, STIM2 (positive regulation of store-operated calcium channel activity; Any process that activates or increases the frequency, rate or extent of store-operated calcium channel activity. (Gene Ontology, GO_1901341))
AGT (angiotensin mediated vasoconstriction involved in regulation of systemic arterial blood pressure; The decrease in blood vessel diameter as a result of the release of angiotensin into the blood stream. (Gene Ontology, GO_0001998))
DNAAF2, DRC1 (archaeal or bacterial-type flagellum-dependent cell motility; Cell motility due to movement of bacterial- or archaeal-type flagella. (Gene Ontology, GO_0097588))
DBX1, DMRT3, LHX3, SOX1 (ventral spinal cord interneuron specification; The process in which a cell becomes capable of differentiating autonomously into a ventral spinal cord interneuron in an environment that is neutral with respect to the developmental pathway. (Gene Ontology, GO_0021521))
LANCL2 (regulation of abscisic acid-activated signaling pathway; Any process that modulates the frequency, rate or extent of abscisic acid (ABA) signaling. (Gene Ontology, GO_0009787))
SERPINE1 (regulation of leukotriene production involved in inflammatory response; Any process that modulates the rate, frequency or extent of the synthesis or release of any leukotriene following a stimulus as part of an inflammatory response. (Gene Ontology, GO_0035490))
CALHM1, GJA1, SLC25A17, SLC25A24, SLC25A42, SLC25A6 (atp transport; The directed movement of ATP, adenosine triphosphate, into, out of or within a cell, or between cells, by means of some agent such as a transporter or pore. (Gene Ontology, GO_0015867))
CSF1, NGFR (positive regulation of odontogenesis of dentin-containing tooth; Any process that activates or increases the frequency, rate or extent of the formation and development of teeth, the hard, bony appendages that are borne on the jaws, or on other bones in the walls of the mouth or pharynx of most vertebrates. (Gene Ontology, GO_0042488))
CD226, CRTAM, IL12A, IL12B, PVR, NECTIN2 (positive regulation of natural killer cell mediated cytotoxicity directed against tumor cell target; Any process that activates or increases the frequency, rate, or extent of natural killer cell mediated cytotoxicity directed against tumor cell target. (Gene Ontology, GO_0002860))
KASH5 (chromosome localization to nuclear envelope involved in synapsis; The directed movement of a chromosome to the nuclear envelope that contributes to synapsis. (Gene Ontology, GO_0090220))
MESP1 (regulation of notch signaling pathway involved in heart induction; Any process that modulates the frequency, rate or extent of the series of molecular signals initiated by binding of an extracellular ligand to a Notch receptor on the surface of the target cell that contributes to heart induction. (Gene Ontology, GO_0035480))
AGXT, AGXT2 (glycine biosynthetic process, by transamination of glyoxylate; The chemical reactions and pathways resulting in the formation of glycine by the transamination of glyoxylate. (Gene Ontology, GO_0019265))
RIGI, IFIH1, TLR3 (regulation of type iii interferon production; Any process that modulates the frequency, rate, or extent of type III interferon production. Interferon lambda is the only member of the type III interferon found so far. (Gene Ontology, GO_0034344))
BMP4, ERBB2, IHH (negative regulation of immature t cell proliferation in thymus; Any process that stops, prevents, or reduces the frequency, rate or extent of immature T cell proliferation in the thymus. (Gene Ontology, GO_0033088))
CAV1, CAV2, EPS15 (receptor-mediated endocytosis of virus by host cell; Any receptor-mediated endocytosis that is involved in the uptake of a virus into a host cell; successive instances of virus endocytosis result in the accumulation of virus particles within the cell. (Gene Ontology, GO_0019065))
PROM1, ROM1, SOX8, SOX9, TTC8 (camera-type eye photoreceptor cell differentiation; The process in which a relatively unspecialized cell acquires the specialized features of a photoreceptor cell in a camera-type eye. (Gene Ontology, GO_0060219))
